Set: TG(18:3(6Z,9Z,12Z)/18:3(6Z,9Z,12Z)/20:4(5Z,8Z,11Z,14Z))
Species: Homo sapiens
Database: Harmonizome dataset HMDB Metabolites of Enzymes
Link: http://www.hmdb.ca/metabolites/HMDB53072
Set type: metabolite
Association: protein-metabolite associations by manual literature curation
Measurement: association by literature curation

Genes (34):
APOC3 MGLL CES1 PLB1 PNLIPRP2 APOA4 MOGAT2 CEL CD36 PNLIP PNLIPRP1 PNPLA4 MTTP APOA5 CETP LIPE APOE LIPG LPL PNPLA3 DGAT2 LIPA APOB MOGAT1 CPT2
LIPF DGAT1 APOA1 CPT1B P4HB LIPC MOGAT3 CPT1A SLC27A1
